Organism: Danio rerio
Source: Gene Ontology annotations
Aspect: molecular function
Evidence codes: IBA biological aspect of ancestor

Genes annotated directly (3):
- kat2a: enables, IBA
- kat2b: enables, IBA
- kat6b: enables, IBA

Further genes annotated to more specific terms (1):
meaf6

GO term: histone H3 acetyltransferase activity
Catalysis of the reaction: acetyl-CoA + histone H3 = CoA + acetyl-histone H3.
Identifier: GO:0010484
Synonyms: H3 histone acetylase activity; H3 histone acetyltransferase activity
Parent terms: is a histone acetyltransferase activity
Child terms with annotated genes: histone H3K14 acetyltransferase activity (1); histone H3K9 acetyltransferase activity (2)
